Organism: Rattus norvegicus
Source: Reactome, Enrichment Map gene sets
Note: members projected from human orthologs

Genes (2):
Mpo, Lpo

Pathway: Events associated with phagocytolytic activity of PMN cells
Identifier: R-RNO-8941413.1
